Kinase: MAPK6 (mitogen-activated protein kinase 6)
Organism: Homo sapiens
Source: KEA3, PhosD.All library
Content: substrates predicted by PhosD

Predicted substrates (56):
HNRNPH3, PDLIM1, MAP3K12, PSMC5, IKBKB, MAPK1, PRKCB, NCOA2, CHKA, TAL1, MOK, PRKCZ, CDK2, NPAS2, SRSF5, ARNT2, GSK3B, APBA2, CSNK1E, TRMT2A, CSNK1A1, MAPK6, HNRNPD, PLK1, GORASP1,
SPG7, HERC2, AURKA, FYN, DAZL, CREBBP, MAP3K7, ABL1, HNRNPA0, RCC1, PRKCE, CDC7, TTK, LPXN, MCM7, MAPK8, NCOA3, ORC4, ATAD2, NCOA1, RRP7A, CHUK, CDK1, DAZ1, MCM4,
MAPKAPK5, EP300, CDC6, MAPK14, ELAVL1, DDR1
